Gene set: amino sugar biosynthetic process (GO:0046349)
Species: Caenorhabditis elegans
Database: WormEnrichr library GO Biological Process AutoRIF Predicted zscore
Set type: genes predicted for the term from their co-expression with genes already linked to it

Genes (200):
ace-2, acl-12, acs-17, acy-3, adah-1, aex-3, alh-3, apm-1, asd-2, atgp-1, B0198.3, bam-2, bar-1, best-14, best-3, bicd-1, blmp-1, C01B10.11, C02B10.3, C07E3.3, C11E4.6, C14A4.12, C14H10.3, C26D10.6, C27H5.2,
C34C12.6, C34F6.10, C38H2.2, C44E12.1, C44H9.5, camt-1, catp-7, ceeh-1, cest-26, clc-8, crim-1, ctg-2, ctl-2, cyp-42A1, dct-6, deb-1, dec-7, dep-1, dhs-28, dlk-1, dnbp-1, dnj-20, dpy-31, dre-1, eff-1,
egal-1, egl-15, egl-19, egl-44, egl-8, eps-8, exc-5, exc-7, F10G8.8, F13D11.4, F13D2.1, F14B8.5, F28C1.3, F32B5.6, F40B5.2, F42C5.9, F42G2.2, F43B10.1, F46G10.2, F47G3.1, F54D1.6, F55H12.3, fbxl-1, fdgt-1, fln-2,
frm-7, fut-8, gei-1, gid-2, gly-6, gob-1, hif-1, hir-1, hlb-1, ikb-1, inx-13, inx-15, inx-5, ipla-7, itx-1, jph-1, jun-1, K02A6.3, K03A11.5, K04A8.1, K05F1.6, kcc-2, kgb-1, kin-2, kin-29,
klc-2, klp-4, kpc-1, lfe-2, lim-9, lin-18, lron-3, ltd-1, M04C3.1, mab-31, mdl-1, mfsc-1, mig-39, mlk-1, mlt-3, mrp-1, ncr-1, ncs-2, nep-21, nhr-14, nhr-3, nhr-43, nhr-45, nhx-4, nrfl-1,
oac-46, pamn-1, pan-1, pde-4, pes-4, plc-1, plc-2, pmk-3, pmp-2, ppm-2, prmn-1, ptp-1, R05G6.10, R07E3.1, R07G3.8, R11F4.1, ras-2, rfip-1, rgl-1, rig-3, rig-6, rml-4, rrc-1, rsf-1, rskn-2,
saeg-1, scav-6, sdpn-1, sek-1, sem-4, shn-1, slo-1, sma-5, sma-6, sma-9, soc-2, spv-1, sulp-8, sup-37, syx-2, T01E8.1, T04B8.5, T13H5.1, T19B10.2, T19C3.4, T19D12.6, T23F2.2, T28D6.4, tax-6, tep-1,
tmc-2, tmem-24, tpa-1, tps-1, tsp-14, ttm-5, tub-2, unc-115, unc-14, unc-36, unc-43, unc-53, unc-73, unc-82, unc-83, unk-1, vhp-1, W06H8.6, wdr-62, Y57G11C.31, ZC190.4, ZC443.3, zfh-2, zipt-2.1, ZK1290.13
